# protein phosphatase binding

Organism: Homo sapiens
Source: Harmonizome dataset GO Molecular Function Annotations 2015
Set type: molecular function

Interacting selectively and non-covalently with any protein phosphatase. (Gene Ontology, GO_0019903)

Genes (96):
- AKAP11 (A-kinase anchoring protein 11)
- ANAPC4 (anaphase promoting complex subunit 4)
- ANAPC5 (anaphase promoting complex subunit 5)
- ANAPC7 (anaphase promoting complex subunit 7)
- ANKLE2 (ankyrin repeat and LEM domain containing 2)
- AP3B1 (adaptor related protein complex 3 subunit beta 1)
- ARPP19 (cAMP regulated phosphoprotein 19)
- ATP2B4 (ATPase plasma membrane Ca2+ transporting 4)
- BAD (BCL2 associated agonist of cell death)
- BCL2 (BCL2 apoptosis regulator)
- CDC27 (cell division cycle 27)
- CDH1 (cadherin 1)
- CDH2 (cadherin 2)
- CDH5 (cadherin 5)
- CDKN1B (cyclin dependent kinase inhibitor 1B)
- CSF1R (colony stimulating factor 1 receptor)
- CSK (C-terminal Src kinase)
- CTNNB1 (catenin beta 1)
- CTTNBP2NL (CTTNBP2 N-terminal like)
- DAB2IP (DAB2 interacting protein)
- DLG3 (discs large MAGUK scaffold protein 3)
- DLG4 (discs large MAGUK scaffold protein 4)
- EGFR (epidermal growth factor receptor)
- EIF2AK3 (eukaryotic translation initiation factor 2 alpha kinase 3)
- ENSA (endosulfine alpha)
- ERBB2 (erb-b2 receptor tyrosine kinase 2)
- FBXL2 (F-box and leucine rich repeat protein 2)
- FCRL6 (Fc receptor like 6)
- FER (FER tyrosine kinase)
- FLT4 (fms related receptor tyrosine kinase 4)
- FOXO1 (forkhead box O1)
- GCK (glucokinase)
- GRB2 (growth factor receptor bound protein 2)
- GRIN3A (glutamate ionotropic receptor NMDA type subunit 3A)
- HSP90B1 (heat shock protein 90 beta family member 1)
- IGBP1 (immunoglobulin binding protein 1)
- IQGAP1 (IQ motif containing GTPase activating protein 1)
- IRS2 (insulin receptor substrate 2)
- ITGA1 (integrin subunit alpha 1)
- JAK1 (Janus kinase 1)
- JAK3 (Janus kinase 3)
- JUP (junction plakoglobin)
- KCNN4 (potassium calcium-activated channel subfamily N member 4)
- KCNQ1 (potassium voltage-gated channel subfamily Q member 1)
- LCK (LCK proto-oncogene, Src family tyrosine kinase)
- LILRB1 (leukocyte immunoglobulin like receptor B1)
- MAP2K7 (mitogen-activated protein kinase kinase 7)
- MAP3K5 (mitogen-activated protein kinase kinase kinase 5)
- MASTL (microtubule associated serine/threonine kinase like)
- MET (MET proto-oncogene, receptor tyrosine kinase)
- MVP (major vault protein)
- MYOZ2 (myozenin 2)
- NEK2 (NIMA related kinase 2)
- PARD3 (par-3 family cell polarity regulator)
- PHACTR1 (phosphatase and actin regulator 1)
- PHACTR3 (phosphatase and actin regulator 3)
- PHACTR4 (phosphatase and actin regulator 4)
- PIK3R1 (phosphoinositide-3-kinase regulatory subunit 1)
- PIK3R2 (phosphoinositide-3-kinase regulatory subunit 2)
- PPARG (peroxisome proliferator activated receptor gamma)
- PPME1 (protein phosphatase methylesterase 1)
- PPP1R15A (protein phosphatase 1 regulatory subunit 15A)
- PPP1R16B (protein phosphatase 1 regulatory subunit 16B)
- PPP1R3C (protein phosphatase 1 regulatory subunit 3C)
- PPP1R3F (protein phosphatase 1 regulatory subunit 3F)
- PPP1R3G (protein phosphatase 1 regulatory subunit 3G)
- PPP1R9B (protein phosphatase 1 regulatory subunit 9B)
- PPP3CB (protein phosphatase 3 catalytic subunit beta)
- PPP6R1 (protein phosphatase 6 regulatory subunit 1)
- PPP6R3 (protein phosphatase 6 regulatory subunit 3)
- PSTPIP1 (proline-serine-threonine phosphatase interacting protein 1)
- PTPA (protein phosphatase 2 phosphatase activator)
- RACK1 (receptor for activated C kinase 1)
- ROS1 (ROS proto-oncogene 1, receptor tyrosine kinase)
- RPA2 (replication protein A2)
- SH3RF2 (SH3 domain containing ring finger 2)
- SHOC2 (SHOC2 leucine rich repeat scaffold protein)
- SKAP1 (src kinase associated phosphoprotein 1)
- SLC9A1 (solute carrier family 9 member A1)
- SMG5 (SMG5 nonsense mediated mRNA decay factor)
- SMG7 (SMG7 nonsense mediated mRNA decay factor)
- SNX3 (sorting nexin 3)
- SOD1 (superoxide dismutase 1)
- SPHK1 (sphingosine kinase 1)
- STAT3 (signal transducer and activator of transcription 3)
- STAT5B (signal transducer and activator of transcription 5B)
- STAT6 (signal transducer and activator of transcription 6)
- STAU1 (staufen double-stranded RNA binding protein 1)
- STRN (striatin)
- STRN3 (striatin 3)
- STRN4 (striatin 4)
- STX17 (syntaxin 17)
- TP53 (tumor protein p53)
- TRAF2 (TNF receptor associated factor 2)
- VCP (valosin containing protein)
- VRK3 (VRK serine/threonine kinase 3)

Link: http://amigo.geneontology.org/amigo/term/GO:0019903
